GO term: actin filament polymerization
Species: Candida dubliniensis CD36
Database: Gene Ontology annotations
Description: Assembly of actin filaments by the addition of actin monomers to a filament.
Identifier: GO:0030041
Synonyms: actin polymerization
Parent terms: is a actin polymerization or depolymerization; is a protein polymerization
Aspect: biological process
Evidence codes: IEA electronic annotation

Genes annotated directly: acts upstream of or within, IEA (5):
ARC19, ARC35, ARP3, BNI1, PFY1
